# Apoptosis induced DNA fragmentation

Organism: Homo sapiens
Source: Harmonizome dataset Reactome Pathways 2014
Set type: pathway

Genes (13):
CASP3, DFFA, DFFB, H1-0, H1-1, H1-2, H1-3, H1-4, H1-5, HMGB1, HMGB2, KPNA1, KPNB1

Link: http://www.reactome.org/PathwayBrowser/#/R-HSA-140342
